# positive regulation of tyrosine phosphorylation of STAT protein

Organism: Sus scrofa
Source: Gene Ontology annotations
Aspect: biological process
Evidence codes: ISS sequence or structural similarity

Any process that activates or increases the frequency, rate or extent of the introduction of a phosphate group to a tyrosine residue of a STAT (Signal Transducer and Activator of Transcription) protein.

Genes annotated directly (1):
- JAK2 (Janus kinase 2): involved in, ISS

Identifier: GO:0042531
Synonyms: up regulation of tyrosine phosphorylation of STAT protein; up-regulation of tyrosine phosphorylation of STAT protein; upregulation of tyrosine phosphorylation of STAT protein
Parent terms: is a regulation of tyrosine phosphorylation of STAT protein; is a positive regulation of peptidyl-tyrosine phosphorylation
Regulates: positively regulates tyrosine phosphorylation of STAT protein
